Organism: Homo sapiens
Source: miEAA, miRPathDB GO Biological process mature

microRNAs (9):
- hsa-miR-125a-5p
- hsa-miR-18a-5p
- hsa-miR-200a-3p
- hsa-miR-30c-5p
- hsa-miR-31-5p
- hsa-miR-34a-3p
- hsa-miR-574-3p
- hsa-miR-638
- hsa-miR-9-5p

microRNA set: somitogenesis
